sphingosine-1-phosphate phosphatase activity
Macaca mulatta, Gene Ontology annotations

Catalysis of the reaction: sphingosine 1-phosphate + H2O = sphingosine + phosphate.

Identifier: GO:0042392
Synonyms: sphingosine-1-phosphate phosphohydrolase activity; SPP phosphatase activity; SPPase activity
Parent terms: is a lipid phosphatase activity
Aspect: molecular function
Evidence codes: IBA biological aspect of ancestor; IEA electronic annotation

Genes annotated directly (6):
- PLPP1 (phospholipid phosphatase 1): enables, IEA
- PLPP3 (phospholipid phosphatase 3): enables, IEA; IBA
- PLPP6 (phospholipid phosphatase 6): enables, IBA; IEA
- PLPP7 (phospholipid phosphatase 7 (inactive)): enables, IBA
- SGPP1 (sphingosine-1-phosphate phosphatase 1): enables, IBA; IEA
- SGPP2 (sphingosine-1-phosphate phosphatase 2): enables, IBA; IEA
